microRNA set: Coasy
Species: Mus musculus
Database: miEAA, miRTarBase mature

microRNAs (1):
- mmu-miR-30e-5p
